# regulation of tube diameter (GO:0035296)

Organism: Drosophila melanogaster
Source: FlyEnrichr library GO Biological Process GeneRIF Predicted zscore
Set type: genes predicted for the term from their co-expression with genes already linked to it

Genes (128):
18w, ab, Act5C, Ance, ara, ato, B-H1, B-H2, bou, bowl, br, Cad96Ca, Cad99C, CBP, ci, Cirl, crb, CtBP, dac, Dad, dally, Delta, Dlish, Dll, dlp,
Doc2, dpp, Dredd, drl, drm, ds, ec, ed, Egfr, emc, en, Eogt, esn, exd, eyg, Fas3, fj, fng, fra, ft, fw, fz, fz2, gbb, Gfat1,
GILT1, Gli, grh, grn, gukh, H15, hbs, heph, hh, hid, Hsp27, hth, ihog, Inx2, Inx3, jing, kkv, knk, Lac, lbl, Lrt, mav, mew, mid, mirr,
mth, mthl5, N, nkd, noc, Nrg, Nrx-IV, nub, numb, ogre, pk, PlexB, pon, Psi, ptc, Ptp10D, qsm, rn, robo2, rols, rst, rump, salm, salr, sano,
sas, sd, sdk, Sema2b, Ser, shf, shg, sinu, sn, so, ss, stan, tara, TBPH, TfAP-2, tkv, tnc, Toll-7, Tollo, trn, ttk, uif, vari, vg, wg,
wnd, Wnt5, zip
